Organism: Caenorhabditis elegans
Source: WormEnrichr library Coexpression Predicted GO Biological Process 2018
Set type: genes predicted for the term from their co-expression with genes already linked to it

Genes (38):
- aos-1 (SUMO-activating enzyme subunit aos-1)
- apc-10 (Anaphase-promoting complex subunit 10)
- ari-1.4 (Ariadne domain-containing protein;RBR-type E3 ubiquitin transferase)
- C17G10.1 (uS12 prolyl 3-hydroxylase)
- ccnk-1 (Cyclin-like domain-containing protein)
- cep-1 (Transcription factor cep-1)
- chin-1 (Chimerin 2)
- cku-70 (Ku domain-containing protein)
- czw-1 (Centromere/kinetochore protein zw10 homolog)
- dscc-1 (Sister chromatid cohesion protein DCC1)
- eri-1 (3'-5' exonuclease eri-1)
- exo-3 (DNA-(apurinic or apyrimidinic site) endonuclease;exodeoxyribonuclease III)
- F40F8.11 (NADAR domain-containing protein)
- F44B9.8 (putative replication factor C subunit 5)
- F56D2.2 (RBR-type E3 ubiquitin transferase)
- fem-3 (Sex-determination protein fem-3)
- fsn-1 (F-box/SPRY domain-containing protein 1)
- gfl-1 (YEATS domain-containing protein)
- gld-3 (Defective in germ line development protein 3)
- gtf-2H2C (General transcription factor IIH subunit 2)
- hpr-17 (uncharacterized protein)
- ima-1 (Importin subunit alpha-1)
- mdt-20 (Mediator of RNA polymerase II transcription subunit 20)
- metl-1 (tRNA (guanine-N(7)-)-methyltransferase)
- mre-11 (Double-strand break repair protein mre-11)
- mtcu-1 (TrmE-type G domain-containing protein)
- nse-4 (Non-structural maintenance of chromosomes element 4)
- pgs-1 (CDP-diacylglycerol--glycerol-3-phosphate 3-phosphatidyltransferase)
- plk-1 (Serine/threonine-protein kinase plk-1)
- prp-18 (Pre-mRNA-splicing factor 18)
- rad-51 (DNA repair protein RAD51 homolog)
- rbbp-5 (Retinoblastoma-binding protein homolog 5)
- snpc-1.2 (SNAPc (Small Nuclear RNA Activating Complex) homolog)
- sun-1 (Sun domain-containing protein 1)
- tbp-1 (TATA-box-binding protein)
- tdpt-1 (5'-tyrosyl-DNA phosphodiesterase)
- uri-1 (Unconventional prefoldin RPB5 interactor)
- usp-46 (Ubiquitin carboxyl-terminal hydrolase 46)

Gene list: rRNA catabolic process (GO:0016075)
